# SEMAXANIB

Organism: Homo sapiens
Source: DGIdb

Targets (15):
- USP1 (ubiquitin specific peptidase 1): DTC
- APOBEC3F (apolipoprotein B mRNA editing enzyme catalytic subunit 3F): DTC
- MPHOSPH8 (M-phase phosphoprotein 8): DTC
- KIT (KIT proto-oncogene, receptor tyrosine kinase): inhibitor; ChEMBL, GuideToPharmacology
- EHMT2 (euchromatic histone lysine methyltransferase 2): DTC
- FLT1 (fms related receptor tyrosine kinase 1): inhibitor; ChEMBL, GuideToPharmacology
- FLT3 (fms related receptor tyrosine kinase 3): JAX-CKB, NCI
- PDGFRB (platelet derived growth factor receptor beta): inhibitor; GuideToPharmacology
- FLT4 (fms related receptor tyrosine kinase 4): inhibitor; ChEMBL
- APOBEC3G (apolipoprotein B mRNA editing enzyme catalytic subunit 3G): DTC
- MAPT (microtubule associated protein tau): DTC
- KDR (kinase insert domain receptor): inhibitor; ChEMBL, GuideToPharmacology
- YES1 (YES proto-oncogene 1, Src family tyrosine kinase): DTC
- DRD1 (dopamine receptor D1): DTC
- KCNH2 (potassium voltage-gated channel subfamily H member 2): DTC
